GO Cellular Component 2026
Organism: Homo sapiens
Source: Enrichr
Each entry lists genes annotated to a Gene Ontology cellular component.

## Mon1-Ccz1 Complex (GO:0035658)
Genes: CCZ1, CCZ1B, MON1A, MON1B, RMC1

## GID Complex (GO:0034657)
Genes: ARMC8, MAEA, RANBP10, RANBP9, RMND5A, RMND5B, WDR26

## Activin Receptor Complex (GO:0048179)
Genes: ACVR1, ACVR1B, ACVR1C, ACVR2A, ACVR2B, TGFBR1, TGFBR2

## Nuclear Envelope Lumen (GO:0005641)
Genes: ALOX5, APP, CCAR1, PLAAT1, SORL1, TUBB

## TIM22 Mitochondrial Import Inner Membrane Insertion Complex (GO:0042721)
Genes: AGK, TIMM10, TIMM10B, TIMM22, TIMM29

## G Protein-Coupled Receptor Dimeric Complex (GO:0038037)
Genes: CALCRL, GABBR1, GABBR2, GPR156, GRM1, RAMP2, RAMP3

## Hemidesmosome (GO:0030056)
Genes: COL17A1, DST, EPPK1, ERBIN, ITGB4, JUP, PLEC

## Cortical Granule (GO:0060473)
Genes: ASTL, CALR, HEXB, MYH9, NLRP5, PADI6

## HFE-transferrin Receptor Complex (GO:1990712)
Genes: B2M, BMPR1A, BMPR1B, HFE, HJV, TF, TFR2, TFRC

## Matrix Side of Mitochondrial Inner Membrane (GO:0099617)
Genes: AMBP, BDH1, COA8, DNAJC19, NDUFAF5, NOA1, PAM16

## Inner Dynein Arm (GO:0036156)
Genes: DNAH1, DNAH2, DNAH3, DNAH7, DNAI3, DNHD1

## Oxoglutarate Dehydrogenase Complex (GO:0045252)
Genes: ABHD11, BCKDK, DLD, DLST, KAT2A, KGD4, OGDH, OGDHL

## Neurotransmitter Receptor Complex (GO:0098878)
Genes: GRID2, GRIN1, GRIN3A, GRIN3B, HTR3A, HTR3B, SHISA9

## Cdc73/Paf1 Complex (GO:0016593)
Genes: CDC73, CTR9, LEO1, PAF1, PEX2, RTF1, SKIC8

## Endosomal Intralumenal Vesicle (GO:0160313)
Genes: APOE, CD63, LAPTM4B, LRRK2, PMEL

## Platelet Dense Granule Membrane (GO:0031088)
Genes: ABCC4, CD63, ITPR1, LAMP2, RAB27B, SELP

## Cytolytic Granule (GO:0044194)
Genes: ARL8B, GNLY, GZMB, LAMP1, NKG7, PRF1, RNF19B, STXBP2

## MHC Class I Protein Complex (GO:0042612)
Genes: B2M, HFE, HLA-A, HLA-B, HLA-C, HLA-E

## Slit Diaphragm (GO:0036057)
Genes: IQGAP1, MAGI2, NPHS1, NPHS2, PODXL

## MPP7-DLG1-LIN7 Complex (GO:0097025)
Genes: DLG1, LIN7A, LIN7B, LIN7C, MPP7

## Cytoplasmic Side of Rough Endoplasmic Reticulum Membrane (GO:0098556)
Genes: ALG5, EPM2A, RPL27, RPS26, RPS28, RPS29

## Pinosome (GO:0044352)
Genes: ANKFY1, APPL1, APPL2, CARMIL1, CARMIL2, CLIP1, MMP14

## Early Endosome Lumen (GO:0031905)
Genes: B2M, LNPEP, PDLIM4, RAB32, RAB38

## Apicolateral Plasma Membrane (GO:0016327)
Genes: CLDN5, CXADR, MPDZ, MTCL1, NEDD4, SLC28A2, ZG16B

## Spermatoproteasome Complex (GO:1990111)
Genes: PSMA8, PSMB10, PSMB8, PSMB9, PSME4

## AP-3 Adaptor Complex (GO:0030123)
Genes: AP3D1, AP3M1, AP3M2, AP3S1, AP3S2, VPS33A, VPS41

## Filtration Diaphragm (GO:0036056)
Genes: IQGAP1, MAGI2, NPHS1, NPHS2, PODXL

## NURF Complex (GO:0016589)
Genes: BACC1, BPTF, HMGXB4, RBBP4, SMARCA1, SMARCA5

## Neuron Spine (GO:0044309)
Genes: DLG4, GRIA1, HOMER1, PALM, SHANK3, SLC9A5

## Flotillin Complex (GO:0016600)
Genes: CBL, CDH1, CORO1C, FLOT1, FLOT2, SLC6A3, SORBS1

## Transcription Factor TFIIIC Complex (GO:0000127)
Genes: GTF3C1, GTF3C2, GTF3C3, GTF3C4, GTF3C5, GTF3C6

## NMDA Selective Glutamate Receptor Complex (GO:0017146)
Genes: GRIN1, GRIN2A, GRIN2B, GRIN2C, GRIN2D, GRIN3A, GRIN3B, PTK2B

## Multivesicular Body Lumen (GO:0097486)
Genes: CTSH, NAPSA, PGA3, PGA4, PGA5, SFTPB, SFTPC

## External Side of Apical Plasma Membrane (GO:0098591)
Genes: ABCB1, ABCC4, ABCG2, LCT, SLC38A1, SLC7A5

## THO Complex Part of Transcription Export Complex (GO:0000445)
Genes: THOC1, THOC2, THOC3, THOC5, THOC6, THOC7

## Transferase Complex, Transferring Phosphorus-Containing Groups (GO:0061695)
Genes: GMPPA, GMPPB, IGF1R, MAP3K5, NEK10, PRPS1, PRPS1L1, TERT

## Neuronal Dense Core Vesicle (GO:0098992)
Genes: CHGA, KIF1A, NPY, PDYN, PENK, SYT4, VPS13A

## Fc Receptor Complex (GO:0032997)
Genes: CD247, FCER1G, FCGR3A, LILRA4, MS4A2

## Multivesicular Body, Internal Vesicle (GO:0097487)
Genes: APOE, CD63, EGFR, LAPTM4B, LRRK2, PMEL

## Cortical Endoplasmic Reticulum (GO:0032541)
Genes: ASPH, C2CD2L, EMD, OSBPL8, STIM1, STIMATE, TMEM201

